Gene list: delayed skeletal maturation
Species: Homo sapiens
Database: Harmonizome dataset HPO Gene-Disease Associations
Description: A decreased rate of skeletal maturation. Delayed skeletal maturation can be diagnosed on the basis of an estimation of the bone age from radiographs of specific bones in the human body. (Human Phenotype Ontology, HP_0002750)
Link: http://compbio.charite.de/hpoweb/showterm?id=HP:0002750
Set type: phenotype
Association: gene-phenotype associations by mapping disease genes to disease phenotypes
Measurement: association by data aggregation

Genes (165):
A2ML1, ABCC9, ACAN, ADAMTSL2, AGA, ALDH18A1, ANKRD11, ANOS1, ANTXR1, ARID1B, ATR, ATRX, B3GAT3, BAZ1B, BLM, BMP4, BRAF, BTK, CCBE1, CCDC8, CD96, CDC6, CDKN1C, CDT1, CEP57,
CHD7, CHST3, CLIP2, COL2A1, COMP, COX4I2, CREBBP, CTNS, CUL7, CYP19A1, DLX3, DUSP6, EIF2AK3, ELN, EVC, EVC2, EXT1, EYA1, FBN1, FEZF1, FGF17, FGF8, FGFR1, FLNB, FLRT3,
FMR1, GBA1, GDF5, GH1, GHR, GHRHR, GJB2, GJB6, GPX4, GTF2I, GTF2IRD1, H19, HDAC8, HESX1, HRAS, HS6ST1, HSD17B4, HSPG2, IGF1, IGF1R, IHH, IL17RD, INPPL1, INSR, KAT6B,
KCNJ2, KCNJ8, KISS1R, KMT2A, KRAS, LETM1, LHX4, LIG4, LIMK1, LRP5, MALT1, MBTPS2, MECP2, MMP13, MT-ATP8, MT-CO1, MT-CO2, MT-CO3, MT-ND1, MT-ND4, MT-ND5, MT-ND6, MT-TF, MT-TH, MT-TL1,
MT-TQ, MT-TS1, MT-TS2, MT-TW, MVK, NBAS, NELFA, NEU1, NIN, NIPBL, NRAS, NSD1, NSD2, NSMF, NSUN2, OBSL1, ORC1, ORC4, ORC6, PAX1, PAX8, PCNT, PEX1, PIGT, PIK3R1,
PROK2, PROKR2, PTDSS1, PTPN11, RAD21, RAF1, RFC2, RIT1, RMRP, RNU4ATAC, ROR2, RPS6KA3, RRM2B, SBDS, SCARB2, SCARF2, SECISBP2, SEMA3A, SHOC2, SIX6, SLC7A7, SMARCA2, SMC1A, SMC3, SOS1,
SOX10, SPRY4, SRCAP, TACR3, TBCE, TBL2, THRA, THRB, TRH, TRPS1, TRPV4, UBR1, WDR11, WNT5A, ZBTB16
